Organism: Homo sapiens
Source: ChEA3 tissue library, all tissues
Content: genes co-expressed with the factor in samples of this tissue

Co-expressed genes (300):
ZNF865, GNB2, SCRIB, CENPB, SCAF1, INTS1, SLC4A2, AKT1, CLUH, DVL1, ERF, IRAK1, SREBF1, FBRSL1, SSH3, AKT1S1, SACK1H, AGRN, GIPC1, PPDPF, PIEZO1, LRP5, BCL9L, NELFB, INPPL1,
RPS6KA4, ZNF598, SLC25A10, ANAPC2, ADAM15, TNRC18, PTPA, ARFGAP1, TMEM259, INF2, BCAR1, CEP170B, CAPN15, CAPNS1, PTGES2, MTA1, APH1A, SH3GLB2, RFNG, SMARCD2, NCOR2, PRR12, PPP1R14B, PCNX3, MGAT4B,
MAZ, RAB1B, FBXL6, EPS8L2, PLXNB2, ZNF768, ACTN4, ZNF787, MYO1C, LAMA5, HSF1, EPHB4, U2AF2, RBBP8NL, SLC52A2, SF3A2, RHBDF1, CIC, TRAF7, TAOK2, PPP1R12C, NACC1, NHERF2, FBXL19, PPP1R16A,
OGFR, CASKIN2, FOXP4, MOGS, NHSL3, LLGL2, ESRRA, REPIN1, DUS1L, GJD3, EPN1, MROH6, BTBD2, BAG6, TMEM250, LZTS2, VWA1, NR2F6, STARD10, PRKCSH, PKP3, SDF4, RHPN1, SAPCD2, CNOT12,
ZDHHC8, FASTK, PPP6R1, HDGF, ATXN2L, KLF16, CAPN1, TRIM28, TAF1C, STRN4, MXD4, RXRA, RUSF1, CUEDC1, UBE2M, ATAD3A, CD151, LRFN4, ELMO3, POLRMT, NPEPL1, PHRF1, CPSF1, JUP, THEM6,
IRF2BP1, REXO1, FASN, CDC42EP1, LSR, ARHGEF16, PNPLA2, PIK3R2, LMF2, KIAA2013, RHOT2, HNRNPUL1, G6PD, SEPTIN9, HSPB1, MAFK, BCAM, GPAA1, GRINA, TSC2, CTDNEP1, FBRS, FGFRL1, BOK, UPF1,
EEF1D, SYMPK, GANAB, KIF1C, B4GALT2, DCAF15, CRACR2B, PTPN23, MAP2K2, ULK1, PACSIN3, SBF1, CORO1B, RPUSD1, PCYT2, CARM1, EPN3, SMPD4, LRRC45, PRRC2A, EML3, TMEM94, CLPTM1, PWWP2B, FBXW5,
CHPF, PTBP1, SPATA20, ARHGAP23, VARS1, SLC38A10, CLCN7, SMG5, CERS2, STUB1, RPL8, CNOT3, PGAP6, E2F1, SENP3, TMEM129, ZNF316, ARRDC1, CIZ1, NIBAN2, PKN1, SNRNP70, DNM2, SLC26A1, SART1,
NECTIN2, INO80E, TBC1D9B, TELO2, PRPF19, ERGIC1, PKD1P1, CTDSP1, EIF4G1, ATN1, GAA, MED25, CLASRP, AP3D1, RHOD, PSMD3, KHSRP, ISOC2, P4HB, RPL28, FLII, MAF1, RP11-958N24.1, KMT2B, CSNK1G2,
CPTP, RAVER1, ATP13A1, SCYL1, SIX5, LASP1, ANKRD52, ABCD1, EEF1A2, CANT1, AP1S1, RAI1, MIB2, DVL3, SLC25A1, EPS8L1, MAN1B1, MINK1, LTBP3, ZBTB42, MAP3K11, MLLT1, TMEM132A, STK11, CHTF18,
TNK2, AMDHD2, NCLN, ESRP2, UBALD1, HID1, DDX54, XAB2, TPD52L2, ZNF777, ZNF205, SZRD1, UBQLN4, FAAP100, PRKACA, VPS51, PFKL, CDC25B, H1-10, LRRC59, LRP3, EIF3B, COL18A1, IDUA, LMNA,
AXIN1, MACROD1, HNRNPL, USF2, GAS2L1, TMUB1, HDAC10, NUCB1, NDOR1, JAG2, HDAC7, TBC1D10B, NECAB3, CLDN3, SLC1A5, SLC27A4, CHERP, TOMM40, ZMIZ2, TLE5, SIN3B, AKT2, H2AX, PXN, MAP3K6

Transcription factor: SLC2A4RG (SLC2A4 regulator)
